Curated Gene Ontology annotations of one organism
Evidence codes: ISS sequence or structural similarity

protein serine kinase activity (molecular function, GO:0106310)
- HOG1 (Mitogen-activated protein kinase HOG1): enables, ISS

Organism: Wallemia muriae
